Gene set: chromatin assembly (GO:0031497)
Species: Drosophila melanogaster
Database: FlyEnrichr library GO Biological Process GeneRIF Predicted zscore
Set type: genes predicted for the term from their co-expression with genes already linked to it

Genes (12):
- Nup154 (Nucleoporin 154kD)
- Cap-D2 (CAP-D2 condensin subunit)
- Klp61F (Kinesin-like protein at 61F)
- Ge-1 (Ge-1)
- Vang (Van Gogh)
- emb (embargoed)
- BubR1 (Bub1-related kinase)
- pds5 (precocious dissociation of sisters 5)
- Spc105R (Spc105-related)
- Sym (Symplekin)
- pav (pavarotti)
- SMC1 (Structural maintenance of chromosomes 1)
